Rars2
Mus musculus, miEAA, miRTarBase mature

microRNAs (2):
- mmu-miR-15a-5p
- mmu-miR-425-5p
